Phenotype: Progressive external ophthalmoplegia
Organism: Homo sapiens
Source: Human Phenotype Ontology gene annotations
Initial bilateral ptosis followed by limitation of eye movements in all directions and slowing of saccades.
Identifier: HP:0000590
Synonyms: External ophthalmoplegia, progressive
Parent terms: is a External ophthalmoplegia

Genes with this phenotype in their diseases (44):
- LRP12 (LDL receptor related protein 12): Oculopharyngodistal myopathy (ORPHA:98897, very frequent)
- DGUOK (deoxyguanosine kinase): autosomal recessive progressive external ophthalmoplegia with mitochondrial DNA deletions 4 (OMIM:617070); Adult-onset multiple mitochondrial DNA deletion syndrome due to DGUOK deficiency (ORPHA:329314, frequent)
- MT-ND6 (mitochondrially encoded NADH dehydrogenase 6): MELAS (ORPHA:550, occasional)
- OPA1 (OPA1 mitochondrial dynamin like GTPase): autosomal dominant optic atrophy, classic form (OMIM:165500, 48/104); Autosomal dominant optic atrophy plus syndrome (ORPHA:1215, frequent)
- MT-ND1 (mitochondrially encoded NADH dehydrogenase 1): MELAS (ORPHA:550, occasional)
- MT-TS1 (mitochondrially encoded tRNA serine 1 (UCN)): MELAS (ORPHA:550, occasional); Mitochondrial DNA-related progressive external ophthalmoplegia (ORPHA:663, very frequent)
- POLG2 (DNA polymerase gamma 2, accessory subunit): progressive external ophthalmoplegia with mitochondrial DNA deletions, autosomal dominant 4 (OMIM:610131)
- TOP3A (DNA topoisomerase III alpha): progressive external ophthalmoplegia with mitochondrial DNA deletions, autosomal recessive 5 (OMIM:618098, 1/1)
- APTX (aprataxin): ataxia, early-onset, with oculomotor apraxia and hypoalbuminemia (OMIM:208920)
- MT-TT (mitochondrially encoded tRNA threonine): Lethal infantile mitochondrial myopathy (ORPHA:254857, frequent)
- C1QBP (complement C1q binding protein): combined oxidative phosphorylation deficiency 33 (OMIM:617713, 2/4)
- SLC25A4 (solute carrier family 25 member 4): progressive external ophthalmoplegia with mitochondrial DNA deletions, autosomal dominant 2 (OMIM:609283)
- MGME1 (mitochondrial genome maintenance exonuclease 1): Progressive external ophthalmoplegia-myopathy-emaciation syndrome (ORPHA:352447, very frequent); mitochondrial DNA depletion syndrome 11 (OMIM:615084, 6/6)
- RRM2B (ribonucleotide reductase regulatory TP53 inducible subunit M2B): progressive external ophthalmoplegia with mitochondrial DNA deletions, autosomal dominant 5 (OMIM:613077, 7/7); Adult-onset chronic progressive external ophthalmoplegia with mitochondrial myopathy (ORPHA:329336, obligate); Kearns-Sayre syndrome (ORPHA:480, very frequent)
- NOTCH2NLC (notch 2 N-terminal like C): Oculopharyngodistal myopathy (ORPHA:98897, very frequent)
- MT-CO2 (mitochondrially encoded cytochrome c oxidase II): MELAS (ORPHA:550, occasional)
- MT-TL1 (mitochondrially encoded tRNA leucine 1 (UUA/G)): MELAS (ORPHA:550, occasional); Mitochondrial DNA-related progressive external ophthalmoplegia (ORPHA:663, very frequent); Kearns-Sayre syndrome (ORPHA:480, very frequent)
- ABCD3 (ATP binding cassette subfamily D member 3): Oculopharyngodistal myopathy (ORPHA:98897, very frequent)
- MT-TW (mitochondrially encoded tRNA tryptophan): MELAS (ORPHA:550, occasional)
- NUTM2B-AS1 (NUTM2B antisense RNA 1): Oculopharyngodistal myopathy (ORPHA:98897, very frequent)
- DNA2 (DNA replication helicase/nuclease 2): mitochondrial DNA deletion syndrome with progressive myopathy (OMIM:615156, 4/4); DNA2-related mitochondrial DNA deletion syndrome (ORPHA:352470, very frequent)
- MT-ND5 (mitochondrially encoded NADH dehydrogenase 5): MELAS (ORPHA:550, occasional)
- MT-TS2 (mitochondrially encoded tRNA serine 2 (AGU/C)): MELAS (ORPHA:550, occasional)
- MT-ATP8 (mitochondrially encoded ATP synthase 8): Kearns-Sayre syndrome (ORPHA:480, very frequent)
- RNASEH1 (ribonuclease H1): Adult-onset chronic progressive external ophthalmoplegia with mitochondrial myopathy (ORPHA:329336, obligate); progressive external ophthalmoplegia with mitochondrial DNA deletions, autosomal recessive 2 (OMIM:616479, 4/4)
- MT-CO1 (mitochondrially encoded cytochrome c oxidase I): MELAS (ORPHA:550, occasional)
- MT-TL2 (mitochondrially encoded tRNA leucine 2 (CUN)): Mitochondrial DNA-related progressive external ophthalmoplegia (ORPHA:663, very frequent)
- GIPC1 (GIPC PDZ domain containing family member 1): Oculopharyngodistal myopathy (ORPHA:98897, very frequent)
- MT-TH (mitochondrially encoded tRNA histidine): MELAS (ORPHA:550, occasional)
- TYMP (thymidine phosphorylase): mitochondrial DNA depletion syndrome 1 (OMIM:603041, 11/11)
- TAMM41 (TAM41 mitochondrial translocator assembly and maintenance homolog): combined oxidative phosphorylation deficiency 56 (OMIM:620139, 1/2)
- VARS2 (valyl-tRNA synthetase 2, mitochondrial): combined oxidative phosphorylation defect type 20 (OMIM:615917, 1/1)
- MT-TN (mitochondrially encoded tRNA asparagine): Mitochondrial DNA-related progressive external ophthalmoplegia (ORPHA:663, very frequent)
- MT-TQ (mitochondrially encoded tRNA glutamine): MELAS (ORPHA:550, occasional)
- TK2 (thymidine kinase 2): autosomal recessive progressive external ophthalmoplegia with mitochondrial DNA deletions 3 (OMIM:617069, 2/2)
- MT-ND4 (mitochondrially encoded NADH dehydrogenase 4): MELAS (ORPHA:550, occasional)
- MT-CO3 (mitochondrially encoded cytochrome c oxidase III): MELAS (ORPHA:550, occasional)
- POLG (DNA polymerase gamma, catalytic subunit): mitochondrial DNA depletion syndrome 1 (OMIM:603041, 11/11); progressive external ophthalmoplegia with mitochondrial DNA deletions, autosomal recessive 1 (OMIM:258450, 3/3); progressive external ophthalmoplegia with mitochondrial DNA deletions, autosomal dominant 1 (OMIM:157640); 2 more
- RILPL1 (Rab interacting lysosomal protein like 1): Oculopharyngodistal myopathy (ORPHA:98897, very frequent)
- MT-TK (mitochondrially encoded tRNA lysine): Mitochondrial DNA-related cardiomyopathy and hearing loss (ORPHA:1349, frequent)
- ATXN3 (ataxin 3): Machado-Joseph disease type 3 (ORPHA:276244, very frequent); Machado-Joseph disease type 2 (ORPHA:276241, very frequent); Machado-Joseph disease type 1 (ORPHA:276238, very frequent)
- TWNK (twinkle mtDNA helicase): progressive external ophthalmoplegia with mitochondrial DNA deletions, autosomal dominant 3 (OMIM:609286, 20/20); sensory ataxic neuropathy, dysarthria, and ophthalmoparesis (OMIM:607459, 1/1)
- MT-TF (mitochondrially encoded tRNA phenylalanine): MELAS (ORPHA:550, occasional)
- POLRMT (RNA polymerase mitochondrial): combined oxidative phosphorylation deficiency 55 (OMIM:619743, 1/8)
